Organism: Homo sapiens
Source: Enrichr library ARCHS4 IDG Coexp
Set type: genes whose expression correlates most with the named gene across public RNA-seq samples
Resource: http://amp.pharm.mssm.edu/archs4

Genes (299):
AAAS, ABCA13, AC010132.11, AC022182.2, AC244489.1, ADD2, ADGRL3, ADRA2A, AFF2, AL135791.1, ALDH1L2, ALDH3B1, AMY1C, ANTXR2, APBB2, APTX, ARHGAP39, ARL6, ATP9A, BPIFB1, BPTF, BSN, C11orf16, C11orf97, C1orf226,
C1orf87, C7orf57, CAPS, CAPSL, CBFA2T2, CCDC126, CCDC146, CCDC17, CCDC190, CCDC33, CCDC39, CCDC60, CCDC78, CCDC88A, CCNL2, CCP110, CD164L2, CDC42P1, CDHR3, CELSR1, CFAP100, CFAP126, CFAP141, CFAP157, CFAP43,
CFAP45, CFAP46, CFAP52, CFAP57, CFAP65, CFAP70, CFAP73, CFAP90, CFAP91, CFDP1, CHKA, CIBAR2, CIMAP3, CIMIP1, CLIC6, CLXN, CNGA4, CPLANE1, CPSF1P1, CR392000.1, CRACDL, CROCC, CROCC2, CTD-2192J16.20, CTSLP2,
CYP2F1, CYP4B1, CZIB, DCDC2B, DDR1, DDX10, DDX10P2, DENND10P1, DENND2B, DENND5B, DENND6B, DHDDS, DLEC1, DLG5, DNAAF1, DNAH10, DNAH12, DNAH2, DNAH3, DNAH5, DNAH6, DNAH9, DNAI1, DNAI2, DNALI1,
DPYSL2, DRC1, DRC3, DRC7, DYNC1I2, DYNLRB2, DZIP1, ECRG4, EDC3, EFHC1, EIF1B, ENPP7P10, EPC1, EPN2, ERICH3, ERLEC1P1, EXOC6B, EXOC7, FAAH, FAM117B, FAM197Y3, FAM197Y7, FAM216B, FAM81B, FBXL2,
FDFT1, FER, FGD1, FGD5, FGF12, FJX1, FLRT2, FNBP1L, FOXJ1, FOXK2, GABPB2, GAREM1, GAS2L2, GGNBP2, GLB1L3, GLUD1P2, GNRHR, GSTM2, HBS1L, HEATR6, HERC2P2, HIGD1AP16, HMGCR, HMGN1P3, HPCAL4,
HYDIN, IFIT5, IFT140, IFT172, IVD, JOSD1, KIF18A, KIF3B, KLHL23, LAS1L, LDLRAD1, LINC00431, LRRC10B, LRRC23, LRRC46, LRRC49, LRRC56, LRRC71, LRRTM2, MANSC1, MAP2, MAP3K19, MAPK15, MAPK6, MB21D2,
MEAK7, MORN5, MPZL1, MS4A8, MSANTD3-TMEFF1, MST1L, MTFR1L, NBPF8, NDC1, NDST2, NHSL1, NPIPA8, NREP, NWD1, OBSL1, ODAD1, ODAD4, ORC3, PCID2, PID1, PLEKHS1, PLXNB1, PNPT1, POLDIP3, POLR2B,
POU3F2, PRC1, PROKR1, PRPF39, PRPSAP1, PTMAP1, QSOX2, RAB3GAP2, RBM4B, RCHY1, RFX2, RIMBP2, ROPN1L, RP1-102G20.4, RP1-303A1.1, RP11-101O6.2, RP11-126D17.1, RP11-126O22.1, RP11-317B7.2, RP11-359H18.2, RP11-420A21.1, RP11-467J12.4, RP11-474G23.1, RP11-574K11.31, RP11-74E24.2,
RP3-340B19.5, RPS26P52, RPS4XP10, RPS6P12, RSF1, RSPH1, RSPH4A, RTN3, SAXO2, SCGB1A1, SEMA3C, SETD5, SLC22A14, SLC22A23, SLC25A27, SLC25A29, SLC35E2B, SLC44A4, SLC44A5, SLF2, SMAD1, SMIM2, SNTN, SPAG17, SPAG6,
SPATA18, SPATA2, SPEF1, SSX5, STOML3, SUN1, TCTN1, TEKT1, THAP12P9, TMEFF1, TMEM187, TMEM190, TMEM231, TMEM97, TNIK, TNKS, TPPP3, TRAK1, TSPAN19, TSR2, TTC12, TTLL7, TUB, TUBA1A, TUBA4B,
TULP3, UBA3, UBXN10, USP26, USP31, VWA3B, WDR19, WDR35, WDR38, WFDC2, WFDC6, ZBBX, ZBED8, ZBTB10, ZFAND4, ZMYND10, ZNF133, ZNF135, ZNF138, ZNF300P1, ZNF623, ZNF804A, ZPBP2, ZSWIM6

Gene set: STK36 IDG kinase ARCHS4 coexpression
